heterocyclic urea, 33
Homo sapiens, DSigDB

Evidence: kinase inhibitor profiling, Roche panel

Targets (1):
- PRKX (protein kinase cAMP-dependent X-linked catalytic subunit): Ki 1.25893 nM
